Gene set: gag pre-integrs
Species: Saccharomyces cerevisiae
Database: YeastEnrichr library Pfam Domains 2019
Set type: genes whose proteins contain a domain or belong to a family

Genes (12):
- TY2B-B
- TY2B-C
- TY2B-DR1
- TY2B-DR2
- TY2B-DR3
- TY2B-F
- TY2B-GR1
- TY2B-GR2
- TY2B-LR1
- TY2B-LR2
- TY2B-OR1
- TY2B-OR2
